# CHEMBL394619

Organism: Homo sapiens
Source: DSigDB
Evidence: kinase inhibitor profiling, Roche panel

Targets (5):
- AURKB (aurora kinase B): Ki 12.5893 nM
- CSF1R (colony stimulating factor 1 receptor): Ki 6.30957 nM
- FLT1 (fms related receptor tyrosine kinase 1): Ki 1.58489 nM
- FLT3 (fms related receptor tyrosine kinase 3): Ki 6.30957 nM
- KDR (kinase insert domain receptor): Ki 10.0 nM
